# PTEN

Organism: Homo sapiens
Source: Harmonizome dataset Pathway Commons Protein-Protein Interactions
Set type: interacting protein
Association: protein-protein associations from low-throughput or high-throughput protein-protein interaction data
Measurement: association by data aggregation

phosphatase and tensin homolog. This gene was identified as a tumor suppressor that is mutated in a large number of cancers at high frequency. The protein encoded by this gene is a phosphatidylinositol-3,4,5-trisphosphate 3-phosphatase. It contains a tensin like domain as well as a catalytic domain similar to that of the dual specificity protein tyrosine phosphatases. Unlike most of the protein tyrosine phosphatases, this protein preferentially dephosphorylates phosphoinositide substrates. It negatively regulates intracellular levels of phosphatidylinositol-3,4,5-trisphosphate in cells and functions as a tumor suppressor by negatively regulating AKT/PKB signaling pathway. The use of a non-canonical (CUG) upstream initiation site produces a longer isoform that initiates translation with a leucine, and is thought to be preferentially associated with the mitochondrial inner membrane. This longer isoform may help regulate energy metabolism in the mitochondria. A pseudogene of this gene is found on chromosome 9. Alternative splicing and the use of multiple translation start codons results in multiple transcript variants encoding different isoforms. [provided by RefSeq, Feb 2015] (NCBI Entrez Gene Database, 5728)

Genes (174):
EFNB2, PXN, ATM, PDGFRA, NOP53, PRDX1, ARAP3, RAP1A, WAS, MED12, DOCK1, STAT5A, TTBK2, PTK2B, PLCG1, GSK3B, ITPR1, CDC42, CASP8, RPS27A, FGFR3, NDFIP1, HBA2, BAP1, UBE2L3,
ANAPC7, APC, HRAS, USP8, HSPA5, SGK1, EZR, CYTH3, EFNB1, WWP2, FZR1, DOK1, USP13, CCNE2, CDC27, FGFR2, UHRF2, SOS1, PINK1, PIK3CA, CDH1, CYFIP2, MAST1, MAGI2, ANAPC4,
LATS1, FYN, AKT1, EPHB4, PARK7, ABI2, VAV2, EGR1, PPP1CA, NTN1, VAV1, STUB1, EPHB3, ADGRF3, ROCK2, MAGI3, ITSN1, ZNF787, AKT2, DLG1, SUMO3, PTK2, FRK, SDC4, COPS6,
ANG, PDGFRB, PDPK1, GSN, AMHR2, SMTN, CYTH1, AR, ESR1, NHERF1, TP53, MAP2K6, PTPA, CAV1, CTNNB1, MAST2, IRS4, ROCK1, EPHB2, DCC, TIRAP, NHERF2, CBL, PKN2, FBXW7,
P3H4, USP10, AKT3, ARF6, DBN1, ITPR3, RAC1, RAP1B, ECSCR, EEF1A2, UTP14A, BRK1, SRC, GFRA2, USP39, BTK, KAT2B, GAB1, DBF4B, INHBE, MTOR, ITK, MVP, CYTH2, ELAVL1,
ABI1, ADAP1, NCK1, PPP3CA, PRKCZ, SHARPIN, STK11, WWP1, NCOA3, EPHB1, LCK, KRT14, FBN2, WASF2, QRFPR, UBE2I, XIAP, ARHGAP26, VAV3, PLK3, ANAPC5, EPHB6, APBB1IP, CSNK2A1, NCKAP1,
CSNK2A2, CRKL, NDFIP2, G3BP2, LYN, ITPR2, RPL14, ARHGEF4, WNT4, TRIO, EPS8, CHGB, MAST3, BMI1, UBC, NEDD4, EFNB3, USP4, WASL, ELOA3P, PTPN14, SUMO1, USP7, WASF1

Link: http://www.ncbi.nlm.nih.gov/gene/5728
